DNA/RNA hybrid binding
Sus scrofa, Gene Ontology annotations

Binding to a RNA/DNA hybrid.

Identifier: GO:0071667
Synonyms: RNA/DNA hybrid binding
Parent terms: is a nucleic acid binding
Aspect: molecular function
Evidence codes: IEA electronic annotation

Genes annotated directly (3):
- POLR3A (RNA polymerase III subunit A): enables, IEA
- POLR3B (RNA polymerase III subunit B): enables, IEA
- POLR1A (RNA polymerase I subunit A): enables, IEA
